Organism: Homo sapiens
Source: Probes & Drugs

Targets (21):
- ADRA2A (adrenoceptor alpha 2A): cellular pActivity 7.39
- SLC6A4 (solute carrier family 6 member 4): cellular pActivity 6.32
- ADRA2B (adrenoceptor alpha 2B): cellular pActivity 8.93
- HTR2C (5-hydroxytryptamine receptor 2C): cellular pActivity 7.81
- CHRM5 (cholinergic receptor muscarinic 5): cellular pActivity 5.58
- HTR2A (5-hydroxytryptamine receptor 2A): cellular pActivity 8.98
- CYP2D6 (cytochrome P450 family 2 subfamily D member 6 (gene/pseudogene)): cellular pActivity 7.0
- DRD3 (dopamine receptor D3): cellular pActivity 8.57
- SLC6A2 (solute carrier family 6 member 2): cellular pActivity 6.35
- HTR6 (5-hydroxytryptamine receptor 6): cellular pActivity 7.12
- ADRA1B (adrenoceptor alpha 1B): biochemical pActivity 8.72
- ADRA1A (adrenoceptor alpha 1A): biochemical pActivity 8.48
- ADRA2C (adrenoceptor alpha 2C): cellular pActivity 7.77
- HTR2B (5-hydroxytryptamine receptor 2B): cellular pActivity 7.41
- DRD1 (dopamine receptor D1): cellular pActivity 7.65
- ADRA1D (adrenoceptor alpha 1D): cellular pActivity 8.86
- HTR1A (5-hydroxytryptamine receptor 1A): cellular pActivity 5.87
- HRH1 (histamine receptor H1): cellular pActivity 8.47
- HTR1B (5-hydroxytryptamine receptor 1B): biochemical pActivity 5.69
- DRD2 (dopamine receptor D2): cellular pActivity 8.63
- SIGMAR1 (sigma receptor chaperone 1): cellular pActivity 7.13

Compound: PIPAMAZINE
